SQ 22536
Homo sapiens, DSigDB

Evidence: PubChem bioassay activity

Targets (4):
- ARSA (arylsulfatase A): Potency 2.6855 uM
- CBX1 (chromobox 1): Potency 0.006 uM
- CHRM1 (cholinergic receptor muscarinic 1)
- CHRM5 (cholinergic receptor muscarinic 5)
